dense core granule (GO:0031045)
Rattus norvegicus, miEAA, GO Annotations indirect mature

microRNAs (4):
- rno-miR-1-3p
- rno-miR-292-5p
- rno-miR-30a-5p
- rno-miR-30e-5p
